Organism: Caenorhabditis elegans
Source: Alliance of Genome Resources disease annotations
Evidence codes: IEA electronic annotation

Associated genes (1):
- dpm-3 (putative dolichol-phosphate mannosyltransferase subunit 3): implicated via orthology, IEA based on DPM3 (Hsa)

Disease: muscular dystrophy-dystroglycanopathy type B15
A muscular dystrophy-dystroglycanopathy type B that has material basis in homozygous or compound heterozygous mutation in the DPM3 gene on chromosome 1q22.
Identifier: DOID:0112376
Synonyms: congenital muscular dystrophy, DPM3-related; MDDGB15; muscular dystrophy-dystroglycanopathy (congenital with impaired intellectual development), type B, 15
Parent terms: is a autosomal recessive disease; is a muscular dystrophy-dystroglycanopathy type B
